Organism: Homo sapiens
Source: Harmonizome dataset GeneRIF Biological Term Annotations
Set type: biological term
Association: gene-biological term associations from literature-supported statements describing functions of genes
Measurement: association by literature curation

Genes (708):
A2M, AAAS, AARS2, ABCA3, ABCA4, ABCB11, ABCB4, ABCC8, ABCG2, ACE, ACE2, ACKR3, ACOX1, ACTA2, ACTB, ACVR2B, ADA2, ADAMTS18, ADAR, ADIPQTL3, ADNP, AFF2, AFP, AGR2, AGTRAP,
AHI1, AHSG, AICDA, AIFM1, ALDH18A1, ALDH7A1, ALG8, ALK, ALMS1, ALOX12B, ALS2, ANK3, ANO5, ANTXR2, APC, APOE, APOH, APP, AQP1, AQP4, AR, ARID1A, ARNT, ARNT2, ARX,
ASAH1, ASIC1, ASMT, ASPM, ATG4A, ATG4B, ATL1, ATM, ATP13A2, ATP1A2, ATP1A3, ATP2C1, ATP7B, ATR, ATRIP, ATRX, ATXN2, ATXN3, AURKA, AUTS2, AVPR1A, AVPR2, B3GLCT, BAP1, BBS1,
BBS4, BCHE, BCL2, BCOR, BDNF, BEST1, BMP2, BMP6, BMPR1A, BRAF, BRCA1, BRCA2, BSCL2, C3, C5AR2, C9orf72, CA2, CACNA1A, CACNA1F, CACNA1H, CACNA1S, CACNB2, CADM1, CADPS2, CALR,
CAMK4, CANT1, CASR, CAVIN1, CBS, CCDC39, CCDC40, CCK, CCL18, CCNB3, CCND1, CCR2, CCR5, CCR6, CD19, CD209, CD28, CD38, CD4, CD44, CD86, CDH11, CDH23, CDKN2A, CELF1,
CEP290, CFH, CFTR, CHD2, CHD7, CHD8, CHDS3, CHIT1, CHMP2B, CHN1, CHRNG, CIITA, CLCN1, CNGA3, CNGB3, CNTN4, CNTNAP2, CNTNAP5, COG7, COL12A1, COL2A1, COL4A1, COL4A5, COL7A1, COLQ,
COMT, COQ4, COX20, CPT2, CRB1, CREBBP, CRLF1, CRP, CRYBA4, CRYBB2, CSMD3, CTAG2, CTCF, CTLA4, CTNNB1, CUX1, CYFIP1, CYP17A1, CYP1A2, CYP1B1, CYP21A2, CYP2B6, CYP2E1, CYP4F22, CYP4V2,
CYP7B1, DAO, DAOA, DCAF17, DCX, DDC, DGUOK, DHCR7, DICER1, DISC1, DLX5, DLX6, DMBT1, DMD, DMP1, DMPK, DOCK4, DOK7, DPAGT1, DPY19L2, DPYD, DRD1, DRD3, DRD4, DUOXA2,
DYNC1H1, DYNC2H1, DYSF, EDA, EFEMP2, EFTUD2, EGF, EGFR, EIF2B4, EMD, EN2, ETV6, EXPH5, EXT1, EXT2, EYA1, EYS, EZH2, F3, F7, F8, F9, FBN1, FBXW7, FGF23,
FGFR1, FGFR2, FGFR3, FHL1, FIG4, FKRP, FKTN, FLCN, FLG, FLNA, FLT4, FMO3, FMR1, FNDC3A, FOXC1, FOXE1, FOXE3, FOXG1, FOXL2, FOXP2, FPR2, FREM1, FRMD7, FTH1, FUS,
FZD6, G6PC1, G6PC3, G6PD, GABARAPL2, GABRA2, GABRA3, GABRA5, GABRA6, GABRB3, GABRG2, GABRR1, GALC, GATA1, GATA3, GATA4, GATA5, GATA6, GBA1, GCH1, GCM2, GDF15, GDF3, GDF6, GDNF,
GFAP, GJA1, GJA3, GJB1, GJB2, GJB6, GLI3, GLO1, GNA11, GNAQ, GNAS, GNE, GNPTG, GPC3, GPR143, GRIN2A, GRIN2B, GRIN2D, GRM6, GRM7, GRN, GSTM1, GSTP1, GSTT1, HAGH,
HBA1, HBA2, HBB, HDAC8, HESX1, HJV, HLA-A, HLA-DRB1, HLTF, HNF1B, HOXA1, HOXA@, HOXB1, HOXD11, HOXD12, HOXD13, HRH1, HRH2, HSF4, HTR1A, HTR1B, HTR2A, HTR2C, HTR3C, HTRA1,
ICOS, IDUA, IER3IP1, IFIH1, IFITM1, IFITM2, IFITM3, IFNG, IFT140, IFT80, IGF1, IKBKE, IKBKG, IL12B, IL17A, IL18, IL1B, IL1RAPL1, IL23A, IL24, IL36RN, IL6, INF2, IRAK4, IRF5,
IRF6, ITGA6, ITGB1, ITGB3, ITGB4, ITIH3, ITIH4, IVD, JAK2, JAK3, KCNA1, KCNA2, KCNA5, KCNA6, KCNJ11, KCNQ1, KCNQ2, KIF7, KLRK1, KMT2A, KMT2D, KRAS, KRT10, KRT16, LAMB2,
LAMB3, LAMC1, LDLR, LEP, LEPQTL1, LEPR, LGI1, LHCGR, LIN7B, LIPC, LIPH, LMNA, LOC643387, LPAR6, LPL, LRP2, MAF, MAGEL2, MAOA, MAP2K1, MAP2K2, MAPT, MARK1, MBD5, MBNL1,
MBP, MC4R, MCPH1, MECP2, MEF2C, MEFV, MET, MFN2, MFRP, MGMT, MIF, MIR137, MIR203A, MLC1, MLH1, MMP1, MMP12, MMP13, MMP2, MMP9, MOG, MPZ, MS4A1, MSH2, MSH6,
MT-ATP6, MT-TE, MT-TL1, MT-TS1, MTHFR, MTNR1A, MTNR1B, MTOR, MTRFR, MTTP, MUTYH, MVK, MYC, MYH7, MYH9, MYOC, MYOT, NAGLU, NDUFAF2, NEK1, NEWENTRY, NF1, NFIB, NGF, NID1,
NIPBL, NKX2-5, NLGN3, NLGN4X, NLRP3, NOS1AP, NOS2, NOTCH1, NOTCH2, NOTCH3, NPHP3, NPHS2, NR0B1, NR5A1, NRAS, NRG1, NRXN1, NRXN2, NRXN3, NTF3, NTF4, NTRK3, NYX, OGA, OLIG2,
OPA1, OPA3, OPCML, OPN1LW, OPN1MW, OPN4, OSM, OTOF, OVGP1, OXT, OXTR, PAH, PANK2, PAX3, PAX6, PAX8, PCDH19, PCSK9, PDGFRA, PDGFRB, PDHA1, PECAM1, PEX11B, PEX7, PHEX,
PICALM, PIGA, PIGO, PIK3CA, PINK1, PITX1, PITX2, PJVK, PKD1, PKD2, PLA2G6, PLCZ1, PLEC, PLP1, PMP22, PMS2, POLE, POLG, POLH, POMT2, PON1, PRDM9, PRKAR1A, PRKN, PRL,
PRNP, PROS1, PRPF31, PRPH2, PRPS1, PRRT2, PRSS1, PRSS56, PSAT1, PSEN1, PTCHD1, PTEN, PTGS2, PTPN11, PTPN13, PTPRJ, PWAR5, PYCR1, PYY, RAB23, RAB39B, RAG1, RARRES2, RASA1, RB1,
RBFOX1, RBP2, RD3, RECQL4, REEP1, RELN, RET, RETN, RHO, RIN2, RINT1, RMRP, RNASE8, RNU4ATAC, RP2, RPGR, RPGRIP1L, RPL10, RRM2B, RS1, RYR1, RYR2, SACS, SAMHD1, SCARB2,
SCN1A, SCN2A, SCN5A, SCN9A, SDHA, SDHB, SELENON, SELP, SEPTIN9, SETX, SEZ6L2, SHANK1, SHANK2, SHANK3, SHH, SHOX, SIX3, SLC19A2, SLC19A3, SLC1A1, SLC1A3, SLC25A13, SLC25A15, SLC25A4, SLC26A4,
SLC26A9, SLC2A1, SLC35A3, SLC6A3, SLC6A4, SLC9A4, SLITRK1, SLURP1, SMAD4, SMARCAL1, SMC1A, SMN1, SMPD1, SNAP25, SOCS1, SOD1, SOST, SP1, SP4, SPAST, SPG11, SPG7, SPINK1, SPR, SQSTM1,
SRD5A2, SRD5A3, SRRM4, STAR, STAT3, STK11, STRA6, STXBP2, SUCLG1, SUOX, SYK, SYN2, TACR1, TACSTD2, TARDBP, TBC1D24, TBC1D7, TBX1, TCF3, TCOF1, TET2, TFAP2A, TGDS, TGFB1, TGFB2,
TGFBI, TGFBR3, TGM1, THAP1, TK2, TLR1, TLR3, TLR6, TMC1, TMIE, TMLHE, TMPRSS3, TNF, TNFRSF1A, TNFRSF8, TNNI3, TNNT2, TOR1AIP1, TP53, TPH2, TPM2, TRB, TRD, TREX1, TRG,
TRPM1, TRPV4, TSC1, TSC2, TUBA1A, TUBB2A, TWNK, TYMS, UBA3, UBE3A, UBIAD1, UCHL1, UPP2, USH1C, USH2A, VCP, VHL, VPS13B, VWF, WAS, WASHC5, WDR19, WDR62, WFS1, WNT1,
WNT10A, WT1, XCR1, XG, XPC, XRCC5, ZEB2, ZIC3

Set: spectrum
